# Respiratory failure, insufficiency, arrest

Organism: Homo sapiens
Source: Enrichr library PheWeb 2019
Set type: genes mapped to variants associated with a trait
Resource: http://pheweb.sph.umich.edu/

Genes (28):
ANKS1B, C4orf33, CCDC93, CNGB3, CNTN3, CTNNA3, DMRTA1, DYSF, FAM178B, GALR1, IMMP2L, LACTB, NEGR1, OFCC1, PDILT, PTPRS, PTTG1, RAPGEF2, RP4-576H24.4, RXFP2, SLC24A4, SLC67A1-AS, SPMIP3, TIAM1, TPM1,
UNC5B, VLDLR, ZFYVE16
